Phenotype: nutrient uptake: decreased (calcium(2+))
Species: Candida albicans SC5314
Database: Candida Genome Database phenotype annotations
Parent terms: is a nutrient uptake: decreased

Genes whose perturbation gives this phenotype (1):
- KCH1 (Kch1p): null, haploid, classical genetics, with tunicamycin and FK506 PMID:24142703
